Gene list: Constriction, Pathologic
Species: Homo sapiens
Database: Harmonizome dataset HuGE Navigator Gene-Phenotype Associations
Set type: phenotype
Association: gene-phenotype associations by automated GWAS curation
Measurement: genetic association by text-mining

Genes (84):
ACE, ADD1, ADRB2, ADRB3, AGT, AGTR1, AGTR2, APOA4, APOB, APOC3, APOE, ATG16L1, BDNF, BMP4, CBS, CCL11, CCR5, CD14, CETP, CMA1, EDN1, EDNRA, F2, F5, F7,
FGB, FUT2, GCLC, GNB3, HLA-DQB1, HLA-DRB1, HMOX1, HSPA1A, HSPA1B, HSPA1L, ICAM1, ID2, IL1A, IL1B, IL1R1, IL1RN, IL23R, IL4, IL4R, IL5RA, IL6, IL9, IRGM, ITGA2, ITGB2,
ITGB3, LDLR, LIPC, LPA, LPL, LTA, MDM2, MMP1, MMP2, MMP3, MMP9, MS4A2, MTHFR, NOD2, NOS3, NPPA, OLR1, PNPLA3, PON1, PON2, PPARG, SCGB1A1, SCNN1A, SELE, SERPINE1,
SLCO1B1, TAGAP, TGFB1, TIMP1, TIMP2, TNF, TNFRSF1A, TP53, TRAF3IP2
